Set: rgs14
Organism: Homo sapiens
Source: Harmonizome dataset GeneRIF Biological Term Annotations
Set type: biological term
Association: gene-biological term associations from literature-supported statements describing functions of genes
Measurement: association by literature curation
regulator of G-protein signaling 14. This gene encodes a member of the regulator of G-protein signaling family. This protein contains one RGS domain, two Raf-like Ras-binding domains (RBDs), and one GoLoco domain. The protein attenuates the signaling activity of G-proteins by binding, through its GoLoco domain, to specific types of activated, GTP-bound G alpha subunits. Acting as a GTPase activating protein (GAP), the protein increases the rate of conversion of the GTP to GDP. This hydrolysis allows the G alpha subunits to bind G beta/gamma subunit heterodimers, forming inactive G-protein heterotrimers, thereby terminating the signal. Alternate transcriptional splice variants of this gene have been observed but have not been thoroughly characterized. [provided by RefSeq, Jul 2008] (NCBI Entrez Gene Database, 10636)

Genes (6):
- RGS14 (regulator of G protein signaling 14)
- CAV1 (caveolin 1)
- RAP2A (RAP2A, member of RAS oncogene family)
- FGF2 (fibroblast growth factor 2)
- GNAI1 (G protein subunit alpha i1)
- RIC8A (RIC8 guanine nucleotide exchange factor A)
